Gene set: increased liver weight
Species: Mus musculus (genes given as human orthologs)
Database: Harmonizome dataset MPO Gene-Phenotype Associations
Description: a greater than average weight of the bile-secreting exocrine gland (Mammalian Phenotype Ontology, MP_0002981)
Link: http://www.informatics.jax.org/searches/Phat.cgi?id=MP:0002981
Set type: phenotype
Association: gene-phenotype associations from phenotyping studies of knockout mice
Measurement: association by various assays depending on phenotype

Genes (82):
SPI1, OPA3, MAT1A, XYLT2, IL1R1, MARVELD2, FECH, TXNIP, IGFBP3, RDH16, OSMR, PKD2, IGFBP2, GSTZ1, ALMS1, POMC, CYBRD1, WHRN, MC4R, LDLR, GNMT, IFITM1, G6PC1, FGF21, BCKDK,
ANGPTL3, SOD2, GPI, BSCL2, LEPR, FADS2, GBA1, GTF2IRD1, FFAR4, LGMN, CYP1A1, ABCC2, CAV1, CLCA2, STEAP4, LTA, TNF, OTC, STX2, FABP2, MLXIPL, DECR1, SC5D, ASIP, GPR12,
LEP, PREP, KLF3, NR1H3, AGPAT2, NR1H4, NDFIP1, PKHD1, SLC13A1, PAPPA2, KMT2B, LIPA, DNAJC15, PPARG, CUL3, NCOA6, NOS3, PPARGC1B, SERPINA12, KLF6, IGF2, NPC1, LDHA, KIFAP3, NPY6RP,
OCA2, CYP11B2, HNF1A, ACOX1, SLC5A10, BHMT, ABCG5
